# facial ganglion

Organism: Danio rerio
Source: Alliance of Genome Resources curated wild-type expression
Aspect: zebrafish anatomy

The sensory ganglion of the facial nerve.

Genes expressed here (35):
- adam19b (ADAM metallopeptidase domain 19b): (Larval:Protruding-mouth, RNA in situ) PMID:30894803; (Larval:Day 4, RNA in situ) PMID:30894803
- alcama (activated leukocyte cell adhesion molecule a): (Pharyngula:Prim-25, RNA in situ) PMID:19107846; (Hatching:Long-pec, RNA in situ) PMID:19107846
- cadm3 (cell adhesion molecule 3): (Hatching:Long-pec, RNA in situ) PMID:18095341
- cbfb (core-binding factor subunit beta): (Larval:Protruding-mouth, RNA in situ) PMID:28708822; (Larval:Day 5, RNA in situ) PMID:28708822
- cdh6 (cadherin 6): (Pharyngula:High-pec, RNA in situ) PMID:16258934
- cntn2 (contactin 2): (Pharyngula:Prim-25, RNA in situ) PMID:21610027
- col14a1a (collagen, type XIV, alpha 1a): (Larval:Protruding-mouth, immunohistochemistry) PMID:23325806
- drgx (dorsal root ganglia homeobox): (Hatching:Long-pec, RNA in situ) PMID:17045851; (Hatching:Long-pec, RNA in situ) PMID:24214975
- elavl3 (ELAV like RNA binding protein 3): (Larval:Protruding-mouth, RNA in situ) PMID:24089481
- entpd3 (ectonucleoside triphosphate diphosphohydrolase 3): (Hatching:Pec-fin, RNA in situ) PMID:17868657
- foxi1 (forkhead box i1): (Hatching:Long-pec, RNA in situ) PMID:12736211; (Segmentation:20-25 somites, RNA in situ) PMID:17215310
- gfra1a (gdnf family receptor alpha 1a): (Hatching:Long-pec, RNA in situ) PMID:14660438
- gfra2a (GDNF family receptor alpha 2a): (Hatching:Long-pec, RNA in situ) PMID:14660438
- isl1a (ISL LIM homeobox 1a): (Pharyngula:Prim-5, RNA in situ) PMID:25074687
- m17 (IL-6 subfamily cytokine M17): (Larval:Protruding-mouth, RNA in situ) PMID:18201692
- mmp25b (matrix metallopeptidase 25b): (Pharyngula:Prim-5, RNA in situ) PMID:25074687; (Hatching:Long-pec, RNA in situ) PMID:25074687; 1 more
- nes (nestin): (Hatching:Long-pec, RNA in situ) PMID:25948585; (Larval:Protruding-mouth, RNA in situ) PMID:17651502; 1 more
- neurod1 (neuronal differentiation 1): (Pharyngula:Prim-5, RNA in situ) PMID:17222818; (Pharyngula:Prim-5, RNA in situ) PMID:16077092; 4 more
- neurog1 (neurogenin 1): (Pharyngula:Prim-5, RNA in situ) PMID:17222818; (Pharyngula:Prim-5, RNA in situ) PMID:16077091; 4 more
- p2rx2 (purinergic receptor P2X, ligand-gated ion channel, 2): (Hatching:Pec-fin, RNA in situ) PMID:17868657
- pax2a (paired box 2a): (Segmentation:14-19 somites, RNA in situ) PMID:17215310; (Segmentation:20-25 somites, RNA in situ) PMID:17215310
- pgk1 (phosphoglycerate kinase 1): (Pharyngula:Prim-5, RNA in situ) PMID:32338604
- phox2a (paired like homeobox 2A): (Pharyngula:Prim-15, RNA in situ) PMID:21215261; (Pharyngula:Prim-5, RNA in situ) PMID:23571216; 7 more
- phox2bb (paired like homeobox 2Bb): (Pharyngula:Prim-15, RNA in situ) PMID:16077092; (Hatching:Long-pec, RNA in situ) PMID:23571216; 6 more
- plxnb2a.1 (plexin b2a, tandem duplicate 1): (Hatching:Long-pec, RNA in situ) PMID:20737504; (Larval:Protruding-mouth, RNA in situ) PMID:20737504
- plxnb2b (plexin b2b): (Larval:Protruding-mouth, RNA in situ) PMID:20737504; (Hatching:Long-pec, RNA in situ) PMID:20737504
- prkcaa (protein kinase C, alpha, a): (Larval:Day 5, RNA in situ) PMID:29341136; (Larval:Protruding-mouth, RNA in situ) PMID:29341136
- runx1 (RUNX family transcription factor 1): (Larval:Protruding-mouth, RNA in situ) PMID:28708822; (Larval:Day 5, RNA in situ) PMID:28708822
- runx3 (RUNX family transcription factor 3): (Larval:Day 5, RNA in situ) PMID:28708822; (Larval:Protruding-mouth, RNA in situ) PMID:28708822
- slc16a10 (solute carrier family 16 member 10): (Hatching:Long-pec, RNA in situ) PMID:23161551
- stmn2a (stathmin 2a): (Larval:Day 4, RNA in situ) PMID:19272335; (Larval:Day 5, RNA in situ) PMID:19272335; 1 more
- stmn2b (stathmin 2b): (Larval:Day 4, RNA in situ) PMID:19272335; (Larval:Day 5, RNA in situ) PMID:19272335; 1 more
- tlx3b (T cell leukemia homeobox 3b): (Hatching:Long-pec, RNA in situ) PMID:24214975
- trpa1b (transient receptor potential cation channel, subfamily A, member 1b): (Larval:Day 5, RNA in situ) PMID:18829968
- zeb2b (zinc finger E-box binding homeobox 2b): (Hatching:Long-pec, RNA in situ) PMID:18351671; (Pharyngula:Prim-5, RNA in situ) PMID:18351671; 2 more

Identifier: ZFA:0001291
Synonyms: geniculate ganglion; gVII
Parent terms: is a epibranchial ganglion
